# histone H3K9me2/3 reader activity

Organism: Schizosaccharomyces pombe
Source: Gene Ontology annotations
Aspect: molecular function
Evidence codes: EXP inferred from experiment; IDA direct assay; IEA electronic annotation; ISS sequence or structural similarity

A histone reader that recognizes a histone H3 trimethylated at lysine 9. In some organisms, there is only H3K9me2, not H3K9me3, but this modification is recognized by homologous readers.

Genes annotated directly (5):
- clr4 (histone lysine H3-K9 methyltransferase (Suv39) Clr4): enables, EXP (has input PR:000027578; part of constitutive heterochromatin formation) PMID:18345014; EXP (has input PR:000027593; part of constitutive heterochromatin formation) PMID:18345014; EXP (has input PR:000027604; part of constitutive heterochromatin formation) PMID:18345014; IEA
- swi6 (heterochromatin (HP1) family chromodomain protein Swi6): enables, IDA (has input PR:000027578) PMID:11242054; IDA (has input PR:000027593) PMID:11242054; IDA (has input PR:000027604) PMID:11242054; IDA (has input PR:000027578; occurs in nucleosome) PMID:22683269; 5 more
- chp1 (heterochromatin (HP1) family chromodomain protein Chp1): enables, EXP (has input PR:000027578) PMID:19362535; EXP (has input PR:000027593) PMID:19362535; EXP (has input PR:000027604) PMID:19362535; IDA (has input PR:000027578; occurs in nucleosome; part of siRNA-mediated pericentric heterochromatin formation) PMID:22727667; 3 more
- set3 (putative histone H3 lysine methyltransferase Set3): enables, ISS
- chp2 (heterochromatin (HP1) family chromodomain protein Chp2): enables, EXP (has input PR:000027578; occurs in nucleosome; part of heterochromatin formation) PMID:30110338; EXP (has input PR:000027593; occurs in nucleosome; part of heterochromatin formation) PMID:30110338; EXP (has input PR:000027604; occurs in nucleosome; part of heterochromatin formation) PMID:30110338

Identifier: GO:0062072
Parent terms: is a histone H3 reader activity
